Organism: Mus musculus
Source: Gene Ontology annotations
Aspect: biological process
Evidence codes: IMP mutant phenotype

Genes annotated directly (2):
- Cldn15 (claudin 15): involved in, IMP PMID:20727355; IMP PMID:23089202
- Cldn2 (claudin 2): involved in, IMP PMID:23089202

GO term: regulation of intestinal D-glucose absorption
Any process that modulates the frequency, rate or extent of intestinal D-glucose absorption.
Identifier: GO:1903985
Parent terms: is a regulation of intestinal absorption
Regulates: regulates intestinal D-glucose absorption
